Organism: Homo sapiens
Source: ChEA3 tissue library, prostate
Content: genes co-expressed with the factor in samples of this tissue

Co-expressed genes (300):
PCGF3, TSHZ1, MTCL2, CDYL2, MECP2, ARHGAP6, ELMO2, R3HDM2, NAA60, RAI2, SEC16A, ARFGEF3, ATF7, VIPR1, PDXDC1, NCOA1, PHF8, C9orf152, MTMR3, NKX3-1, SHROOM2, TAF1, TNRC6C, HOMER2, AC097374.2,
PDPK1, EP300, LIMD1, MVB12B, APBA1, AF011889.5, HMBOX1, DIP2C, NCOR1, TMEM268, ADARB1, EIF4ENIF1, RAB11FIP1P1, SPDYE1, DIAPH2, TMX4, KDM4B, NFATC3, ZNF671, ACSS1, BCOR, SYNRG, SPDYE5, LONP2, SERINC5,
HIPK2, SLC25A42, WDFY3, SASH1, TOM1L2, NUMA1, FRMPD3, TNRC6B, FBXO25, MAGI1, LRIG1, TET3, MED12, GLB1L2, CHD6, TRRAP, ZZEF1, BRD1, BICRAL, INSR, COBL, ZNF337, SNED1, SMARCA2, ATOSA,
SON, ATRX, SEMA4D, KMT2C, MGRN1, HMGN2P46, SLC22A23, TAB3, RTL5, ERVK3-1, PNPLA7, ERGIC1, ARSD, GRHL2, KIF13B, NEO1, PHF12, ZNF652, ZNF417, CABIN1, ZNF701, CREB3L2, FAM174B, KDM5D, SUN2,
OGT, RALGPS1, CBFA2T2, FYCO1, RP11-384K6.6, RP11-419C5.2, ZNF839P1, MYL9, P2RY8, CARD14, HUWE1, TIRAP, MAU2, HID1, KLKP1, PHKA2, ZXDC, WNK2, DOP1B, PRRC2B, NFIC, TBC1D16, PTPRN2, POLR1HASP, ZNF586,
ZNF462, SLC71A3P, ZNF827, NPDC1, FOXN3, MRPS31P5, KAT6A, NEDD4L, LIG3, GUCY1A1, PHF21B, CICP14, ZNF75D, DAAM2, HECTD4, DDX17, VWF, ZNF559-ZNF177, AFF1, TRPM4, SRRM2, KLK2, SYNM, HAPSTR1, TTC6,
PDZRN3, HMCN2, PRICKLE2, YLPM1, VPS53, NOL4L, PDPK2P, PDXDC2P, LPP, UHRF2P1, ZNF808, KCNQ1, PTPRS, EEF2K, FAM193A, FAM120B, TMTC2, SETBP1, ZKSCAN1, SPATA13, RALGAPA2, CSPG4P10, PDE9A, IDS, NECAB3,
SLC24A3, RREB1, PTCH1, TTC3, RAB40A, SHROOM3, SIPA1L3, PPM1H, PHF2, DIDO1, ADHFE1, HGSNAT, LRRC37A3, CANT1, CCDC149, SLC7A8, EP400, ENG, ZMAT1, KCTD13, MAML3, TNS1, ZHX2, MCF2L, SERTM2,
BRPF3, AMOT, EVC, CUX2, ATP2C2, USF3, MZF1, ZNF154, KIAA1549, LRRC37BP1, AAK1, ARMCX3, CBX7, NPTXR, IQSEC1, CRTC3, SORBS2, BRD4, GTF3C1, BET1L, ZNF875, VMAC, ARMCX4, TUB, SPDYE16,
SLC45A4, TBX3, TACC1, NFIB, ZNF704, GOLGB1, GARNL3, AL354822.1, ABAT, MPDZ, ZBED1, TULP4, SYT7, EHMT1, CCDC180, GTPBP1, REPS2, PICK1, ZNF528, SETD5, HPN, AGAP4, MAVS, TOB2, ATG2B,
PLEKHM3, WNK1, UBN2, ZBTB20, RBM47, LRRC37A2, ALG13, NPIPB5, KLK4, SLC27A1, ZNF592, HERC1, CRY2, DLGAP4, ANKHD1-EIF4EBP3, CNTN4, NPIPA1, SASH3, KATNIP, ZNF814, RNF185, SPDYE2, BMS1P1, SMAD9, SLC37A1,
SUZ12P1, CSGALNACT1, TRAPPC9, GOLGA2P7, LMOD1, LILRB3, TTC38, TENM1, LMLN, ATP9A, ZFX, PPP1R13B, SSPN, FOXO3, SRCAP, CAMSAP3, ZNF350, KMT2D, SLC23A2, SSPOP, TPTEP1, PHF10, DCP1A, ZNF264, PI4KA

Transcription factor: ZNF275 (zinc finger protein 275)
